DIP2B
Homo sapiens, Harmonizome dataset NURSA Protein-Protein Interactions

DIP2 disco-interacting protein 2 homolog B (Drosophila). This gene encodes a member of the disco-interacting protein homolog 2 protein family. The encoded protein contains a binding site for the transcriptional regulator DNA methyltransferase 1 associated protein 1 as well as AMP-binding sites. The presence of these sites suggests that the encoded protein may participate in DNA methylation. This gene is located near a folate-sensitive fragile site, and CGG-repeat expansion in the promoter of this gene which affects transcription has been detected in individuals containing this fragile site on chromosome 12. [provided by RefSeq, Aug 2011] (NCBI Entrez Gene Database, 57609)

Link: http://www.ncbi.nlm.nih.gov/gene/57609
Set type: interacting protein
Association: protein-protein associations by co-occurrence of proteins in complexes recovered using IP-MS
Measurement: protein complex by immuno-precipitation followed by mass spectrometry

Genes (4):
PCMT1, TDRD12, FN1, LOC729696
